Gene list: Erythematous conditions
Species: Homo sapiens
Database: Enrichr library PheWeb 2019
Set type: genes mapped to variants associated with a trait
Resource: http://pheweb.sph.umich.edu/

Genes (19):
- CACHD1 (cache domain containing 1)
- CHRM3 (cholinergic receptor muscarinic 3)
- ENPP5 (ectonucleotide pyrophosphatase/phosphodiesterase family member 5)
- EXOC4 (exocyst complex component 4)
- FHIT (fragile histidine triad diadenosine triphosphatase)
- HYDIN (HYDIN axonemal central pair apparatus protein)
- JAG1 (jagged canonical Notch ligand 1)
- KNDC1 (kinase non-catalytic C-lobe domain containing 1)
- LINC02869 (long independently transcribed non-coding RNA 2869)
- MIPEP (mitochondrial intermediate peptidase)
- NIN (ninein)
- NINJ2 (ninjurin 2)
- PPP1R14C (protein phosphatase 1 regulatory inhibitor subunit 14C)
- RP11-723G8.2
- SYNC (syncoilin, intermediate filament protein)
- TAFA5 (TAFA chemokine like family member 5)
- TMEM132D (transmembrane protein 132D)
- TSHZ3 (teashirt zinc finger homeobox 3)
- TSLIG1 (tRNA splicing ligase complex subunit 1)
